epx
Homo sapiens, Harmonizome dataset GeneRIF Biological Term Annotations

eosinophil peroxidase. This gene is a member of the peroxidase gene family and is expressed in eosinophils. The encoded precursor protein is processed into covalently attached heavy and light chains to form the mature enzyme, which functions as an oxidant. The enzyme is released at sites of parasitic infection or allergen stimulation to mediate lysis of protozoa or parasitic worms. The gene is found in a cluster of three peroxidase genes at chromosome 17q23. Mutations in this gene result in eosinophil peroxidase deficiency. [provided by RefSeq, Sep 2009] (NCBI Entrez Gene Database, 8288)

Set type: biological term
Association: gene-biological term associations from literature-supported statements describing functions of genes
Measurement: association by literature curation

Genes (2):
EPX, RNASE3
